GRAMD2A (Homo sapiens): relations recorded in curated interaction databases

GRAMD2A interacts with ACTN3 (BioGRID) [PMID 33961781]; BNIP2 (IntAct/BioGRID) [PMID 32296183]; EMD (IntAct/BioGRID) [PMID 32296183]; GRAMD1B (BioGRID) [PMID 33961781]; GRAMD2B (BioGRID) [PMID 33961781]; PSMD14 (BioGRID) [PMID 30745168]; TOP3B (BioGRID) [PMID 35748872]; TRAF3IP3 (IntAct/BioGRID) [PMID 32296183]; TUBA3C (BioGRID) [PMID 33961781]; TUBA8 (BioGRID) [PMID 33961781].